Organism: Homo sapiens
Source: Harmonizome dataset GeneSigDB Published Gene Signatures
Set type: PubMedID
Association: gene-PubMedID associations by PubMedID of publication reporting gene signature
Measurement: association by data aggregation

Genes (40):
- CXCR1 (C-X-C motif chemokine receptor 1)
- CXCR2 (C-X-C motif chemokine receptor 2)
- IFNLR1 (interferon lambda receptor 1)
- IL10RA (interleukin 10 receptor subunit alpha)
- IL10RB (interleukin 10 receptor subunit beta)
- IL11RA (interleukin 11 receptor subunit alpha)
- IL12RB1 (interleukin 12 receptor subunit beta 1)
- IL12RB2 (interleukin 12 receptor subunit beta 2)
- IL13RA1 (interleukin 13 receptor subunit alpha 1)
- IL13RA2 (interleukin 13 receptor subunit alpha 2)
- IL15RA (interleukin 15 receptor subunit alpha)
- IL17RA (interleukin 17 receptor A)
- IL17RB (interleukin 17 receptor B)
- IL17RC (interleukin 17 receptor C)
- IL17RD (interleukin 17 receptor D)
- IL17RE (interleukin 17 receptor E)
- IL18R1 (interleukin 18 receptor 1)
- IL18RAP (interleukin 18 receptor accessory protein)
- IL1R1 (interleukin 1 receptor type 1)
- IL1R2 (interleukin 1 receptor type 2)
- IL1RAP (interleukin 1 receptor accessory protein)
- IL20RA (interleukin 20 receptor subunit alpha)
- IL20RB (interleukin 20 receptor subunit beta)
- IL21R (interleukin 21 receptor)
- IL22RA1 (interleukin 22 receptor subunit alpha 1)
- IL22RA2 (interleukin 22 receptor subunit alpha 2)
- IL23R (interleukin 23 receptor)
- IL27RA (interleukin 27 receptor subunit alpha)
- IL2RA (interleukin 2 receptor subunit alpha)
- IL2RB (interleukin 2 receptor subunit beta)
- IL2RG (interleukin 2 receptor subunit gamma)
- IL31RA (interleukin 31 receptor A)
- IL33R (interleukin 33 receptor)
- IL36R (interleukin 36 receptor)
- IL3RA (interleukin 3 receptor subunit alpha)
- IL4R (interleukin 4 receptor)
- IL5RA (interleukin 5 receptor subunit alpha)
- IL6R (interleukin 6 receptor)
- IL7R (interleukin 7 receptor)
- IL9R (interleukin 9 receptor)

Gene list: 20460173-ImmPortInterleukinReceptors
Study: PMID:20460173
Link: http://genesigdb.org/genesigdb/signaturedetail.jsp?signatureId=20460173-ImmPortInterleukinReceptors
